Organism: Homo sapiens
Source: DisGeNET, all sources
Class: Neoplastic Process

Score below 0.1, mostly text-mined (8):
- FLT3 (fms related receptor tyrosine kinase 3)
- NPM1 (nucleophosmin 1)
- CD34 (CD34 molecule)
- CPA3 (carboxypeptidase A3)
- DNMT3A (DNA methyltransferase 3 alpha)
- HLA-A (major histocompatibility complex, class I, A)
- IDH1 (isocitrate dehydrogenase (NADP(+)) 1)
- TET2 (tet methylcytosine dioxygenase 2)

Disease: Acute myeloid leukemia with mutated NPM1
UMLS: C2826177
